PML_GM12878_hg19_1
Homo sapiens, Harmonizome dataset ENCODE Transcription Factor Binding Site Profiles

Set type: transcription factor binding site profile
Association: gene-transcription factor binding site profile associations by binding of transcription factor near transcription start site of gene in cell line
Measurement: transcription factor DNA-binding by ChIP-seq

Genes (2160):
AAAS, AAGAB, AAK1, AAMDC, AAMP, AAR2, AARS1, AARS2, AASDH, AASDHPPT, AATF, ABCA11P, ABCA17P, ABCA3, ABCA5, ABCA7, ABCB10, ABCB4, ABCB6, ABCB8, ABCC10, ABCD1, ABCD2, ABCD3, ABCD4,
ABCE1, ABCF2, ABCF3, ABHD10, ABHD11, ABHD12, ABHD13, ABHD14A, ABHD14A-ACY1, ABHD14B, ABHD15, ABHD17A, ABHD17B, ABHD18, ABHD2, ABHD3, ABHD5, ABI1, ABI3, ABL1, ABR, ABRACL, ABT1, ABTB1, ABTB2,
ACAA1, ACAA2, ACACA, ACAD10, ACAD11, ACAD8, ACAD9, ACADM, ACADSB, ACADVL, ACAP1, ACAP2, ACAT1, ACAT2, ACBD3, ACBD5, ACBD6, ACCS, ACD, ACER2, ACER3, ACIN1, ACLY, ACO2, ACOT13,
ACOT2, ACOT8, ACOX1, ACOX3, ACP1, ACP2, ACSF2, ACSF3, ACSL1, ACSL3, ACSL4, ACSS1, ACTA2, ACTB, ACTG1, ACTL10, ACTL6A, ACTMAP, ACTN3, ACTN4, ACTR10, ACTR1A, ACTR1B, ACTR2, ACTR3,
ACTR3C, ACTR6, ACTR8, ACY1, ACY3, ACYP1, ACYP2, ADAM10, ADAM17, ADAM22, ADAM8, ADAM9, ADAR, ADAT1, ADAT2, ADAT3, ADCK1, ADCK5, ADCY3, ADD1, ADGRE5, ADGRF3, ADGRG5, ADH5, ADHFE1,
ADI1, ADIPOR1, ADIPOR2, ADISSP, ADK, ADM5, ADNP, ADNP2, ADO, ADPGK, ADPRH, ADPRM, ADPRS, ADRM1, ADSL, ADSS2, AEBP2, AFF1, AFF3, AFF4, AFG3L1P, AFG3L2, AFMID, AFTPH, AGA,
AGBL2, AGBL3, AGBL5, AGFG1, AGFG2, AGGF1, AGK, AGL, AGO1, AGO3, AGPAT1, AGPAT3, AGPAT4, AGPAT5, AGPS, AHCTF1, AHCYL1, AHCYL2, AHI1, AHR, AHSA1, AHSA2P, AICDA, AIDA, AIFM1,
AIM2, AIMP1, AIMP2, AIP, AIRIM, AJM1, AK2, AK3, AK9, AKAP1, AKAP10, AKAP11, AKAP13, AKAP17A, AKAP8, AKAP8L, AKAP9, AKIP1, AKIRIN1, AKIRIN2, AKR1A1, AKR1B15, AKT1S1, AKT2, AKTIP,
ALAD, ALAS1, ALCAM, ALDH16A1, ALDH18A1, ALDH1B1, ALDH3A2, ALDH4A1, ALDH9A1, ALDOC, ALG1, ALG10, ALG10B, ALG11, ALG12, ALG13, ALG14, ALG2, ALG3, ALG5, ALG6, ALG8, ALG9, ALKBH1, ALKBH2,
ALKBH3, ALKBH4, ALKBH5, ALKBH6, ALKBH7, ALKBH8, ALMS1, ALOX5, ALOXE3, ALPK1, ALS2, ALYREF, AMACR, AMD1, AMDHD2, AMER1, AMIGO3, AMMECR1L, AMN1, AMPD2, AMZ2, AMZ2P1, ANAPC1, ANAPC10, ANAPC11,
ANAPC13, ANAPC15, ANAPC16, ANAPC2, ANAPC4, ANAPC5, ANAPC7, ANG, ANGEL1, ANGEL2, ANGPTL6, ANK2, ANKAR, ANKFY1, ANKHD1, ANKHD1-EIF4EBP3, ANKIB1, ANKLE2, ANKMY2, ANKRA2, ANKRD10, ANKRD11, ANKRD12, ANKRD13A, ANKRD13C,
ANKRD13D, ANKRD17, ANKRD24, ANKRD26, ANKRD27, ANKRD33B, ANKRD34A, ANKRD37, ANKRD39, ANKRD40, ANKRD42, ANKRD46, ANKRD49, ANKRD54, ANKS1A, ANKZF1, ANO6, ANP32A, ANP32B, ANP32E, ANXA11, ANXA4, ANXA5, ANXA6, ANXA7,
AOPEP, AP1AR, AP1B1, AP1G1, AP1G2, AP1M1, AP1S2, AP1S3, AP2A1, AP2A2, AP2B1, AP2M1, AP2S1, AP3B1, AP3M1, AP3M2, AP3S1, AP3S2, AP4B1, AP4E1, AP4M1, AP4S1, AP5M1, AP5S1, AP5Z1,
APAF1, APBA3, APBB1IP, APBB2, APBB3, APC, APEH, APEX1, APEX2, APH1A, API5, APIP, APLF, APLP2, APMAP, APOA1, APOBEC3C, APOL2, APOLD1, APOM, APOO, APP, APPBP2, APPL1, APPL2,
APRT, APTX, AQP3, AQR, ARAF, ARAP1, ARCN1, AREL1, ARF1, ARF3, ARF4, ARF5, ARF6, ARFGAP1, ARFGAP2, ARFGAP3, ARFGEF2, ARFIP1, ARFIP2, ARFRP1, ARGLU1, ARHGAP1, ARHGAP11B, ARHGAP15, ARHGAP17,
ARHGAP18, ARHGAP21, ARHGAP22, ARHGAP30, ARHGAP31, ARHGAP4, ARHGAP9, ARHGDIA, ARHGDIB, ARHGEF1, ARHGEF12, ARHGEF17, ARHGEF18, ARHGEF2, ARID1A, ARID1B, ARID2, ARID3B, ARID4A, ARID4B, ARID5A, ARID5B, ARIH1, ARIH2, ARIH2OS,
ARK2N, ARL1, ARL11, ARL13B, ARL14EP, ARL15, ARL16, ARL2, ARL2-SNX15, ARL2BP, ARL3, ARL5A, ARL5B, ARL6, ARL6IP1, ARL6IP4, ARL6IP5, ARL6IP6, ARL8B, ARMC1, ARMC10, ARMC5, ARMC6, ARMC7, ARMC8,
ARMC9, ARMCX2, ARMCX5, ARMCX5-GPRASP2, ARMCX6, ARMH1, ARMH3, ARNT, ARPC1A, ARPC1B, ARPC2, ARPC3, ARPC4, ARPC4-TTLL3, ARPC5, ARPC5L, ARPP19, ARRDC1, ARRDC1-AS1, ARRDC3, ARSB, ARSK, ARV1, ASAH1, ASAH2B,
ASB1, ASB16-AS1, ASB2, ASB3, ASB6, ASB7, ASB8, ASCC1, ASCC2, ASCC3, ASF1A, ASF1B, ASH1L, ASH2L, ASL, ASNS, ASNSD1, ASPHD2, ASPSCR1, ASTE1, ASTL, ASXL1, ASXL2, ATAD1, ATAD2,
ATAD2B, ATAD3A, ATAD3B, ATAD5, ATE1, ATF1, ATF2, ATF3, ATF4, ATF5, ATF6, ATF6B, ATF7, ATF7IP, ATF7IP2, ATG10, ATG101, ATG12, ATG13, ATG14, ATG16L1, ATG16L2, ATG3, ATG4A, ATG4B,
ATG4C, ATG4D, ATG5, ATG7, ATG9A, ATIC, ATL2, ATM, ATN1, ATOX1, ATP10D, ATP11B, ATP13A1, ATP1A1, ATP1A1-AS1, ATP1B3, ATP2A1, ATP2A2, ATP2C1, ATP5F1A, ATP5F1B, ATP5F1C, ATP5F1D, ATP5F1E, ATP5IF1,
ATP5MC1, ATP5MC2, ATP5MC3, ATP5ME, ATP5MF, ATP5MF-PTCD1, ATP5MG, ATP5MJ, ATP5PB, ATP5PD, ATP5PF, ATP5PO, ATP6AP2, ATP6V0A1, ATP6V0A2, ATP6V0B, ATP6V0C, ATP6V0D1, ATP6V0E1, ATP6V1A, ATP6V1B2, ATP6V1C1, ATP6V1D, ATP6V1E1, ATP6V1F,
ATP6V1G1, ATP6V1G2, ATP6V1H, ATP7B, ATP8A1, ATP9B, ATPAF2, ATR, ATRAID, ATRIP, ATRN, ATRX, ATXN1L, ATXN2, ATXN2L, ATXN3, ATXN7L2, ATXN7L3, ATXN7L3B, AUNIP, AUP1, AURKA, AURKAIP1, AURKB, AVL9,
AXDND1, AZI2, AZIN1, B2M, B3GALNT2, B3GALT4, B3GALT6, B3GAT3, B3GNT1, B3GNT2, B3GNT7, B4GALT1, B4GALT3, B4GALT4, B4GALT6, B9D1, B9D2, BABAM1, BABAM2, BACC1, BAD, BAG1, BAG2, BAG3, BAG4,
BAG5, BAK1, BANF1, BANK1, BANP, BAP1, BARD1, BASP1, BATF, BAX, BAZ1A, BAZ1B, BAZ2A, BAZ2B, BBC3, BBIP1, BBLN, BBOF1, BBS1, BBS10, BBS2, BBS4, BBS7, BCAP31, BCAS2,
BCAS4, BCAT1, BCAT2, BCCIP, BCDIN3D, BCKDHA, BCKDHB, BCKDK, BCL10, BCL11A, BCL2, BCL2A1, BCL2L1, BCL2L11, BCL2L12, BCL2L13, BCL2L2, BCL2L2-PABPN1, BCL7B, BCLAF1, BCOR, BCS1L, BDNF-AS, BDP1, BECN1,
BEST4, BET1, BET1L, BFAR, BHLHE40, BICD1, BICD2, BIN2, BIN3, BIRC2, BIRC3, BIRC5, BIRC6, BIVM, BKGD, BLCAP, BLK, BLM, BLNK, BLOC1S1, BLOC1S1-RDH5, BLOC1S2, BLOC1S3, BLOC1S4, BLOC1S5,
BLOC1S5-TXNDC5, BLOC1S6, BLVRA, BLZF1, BMF, BMP2K, BMPR2, BMS1, BMS1P4, BNIP1, BOD1, BOD1L1, BOLA1, BOLA3, BOLA3-DT, BOP1, BORA, BORCS7, BORCS7-ASMT, BPGM, BPHL, BPNT1, BPTF, BRAF, BRAP,
BRAT1, BRCA1, BRCA2, BRCC3, BRD8, BRF2, BRIP1, BRIX1, BRK1, BRME1, BRMS1, BRMS1L, BROX, BRPF1, BRWD1, BRWD1-AS1, BRWD3, BSCL2, BSDC1, BSG, BST2, BTAF1, BTBD1, BTBD10, BTBD19,
BTBD7, BTBD9, BTD, BTF3, BTF3L4, BTG1, BTG2, BTG3, BTK, BTLA, BTN2A1, BTN2A2, BTN3A2, BTRC, BUB1, BUB1B, BUB3, BUD13, BUD31, BYSL, BZW1, BZW2, C10orf88, C10orf95, C11orf24,
C11ORF48, C11orf58, C11orf65, C11orf68, C11orf71, C12orf43, C12orf57, C12orf60, C14orf119, C15orf40, C15orf61, C16orf46, C16orf95, C17orf75, C18ORF21, C18orf32, C18orf54, C19orf12, C19orf25, C19orf44, C19orf47, C19orf48P, C19orf53, C19orf73, C1D,
C1GALT1, C1GALT1C1, C1orf122, C1orf174, C1orf216, C1orf35, C1orf50, C1orf52, C1orf74, C1QBP, C1RL, C1RL-AS1, C20orf144, C20orf203, C21orf58, C21orf91, C22orf23, C22orf39, C22orf46P, C2CD2L, C2CD3, C2CD5, C2orf15, C2orf42, C2orf68,
C2orf69, C2orf76, C3orf18, C3orf38, C3orf62, C4orf33, C4orf46, C5orf15, C5orf22, C5orf24, C5orf34, C5orf63, C6orf120, C6orf52, C6orf62, C6orf89, C7orf25, C8G, C8orf33, C8orf44, C8orf44-SGK3, C8orf76, C9orf163, C9orf40, C9orf43,
C9orf72, C9orf78, C9orf85, CA13, CA5BP1, CAAP1, CAB39, CAB39L, CABIN1, CABYR, CACNA1E, CACTIN, CACUL1, CACYBP, CAD, CAGE1, CAHM, CALCOCO1, CALCOCO2, CALCRL, CALM1, CALM2, CALM3, CALR, CALR3,
CALU, CAMK2D, CAMK4, CAMKK2, CAMKMT, CAMLG, CAMTA1, CAMTA2, CAND1, CANT1, CANX, CAP1, CAPN10, CAPN15, CAPN7, CAPNS1, CAPRIN1, CAPRIN2, CAPS2, CAPZA1, CAPZA2, CAPZB, CARD11, CARD19, CARD8,
CARF, CARHSP1, CARM1, CARNMT1, CARS1, CARS2, CASC3, CASD1, CASP10, CASP2, CASP3, CASP6, CASP8, CASP8AP2, CAST, CAT, CATSPER2P1, CATSPERD, CATSPERG, CBFA2T2, CBFB, CBLB, CBLL1, CBLN3, CBR1,
CBR4, CBX1, CBX3, CBX3P2, CBX4, CBX5, CBX6, CBX8, CC2D1A, CC2D1B, CCAR1, CCAR2, CCDC102A, CCDC102B, CCDC107, CCDC117, CCDC12, CCDC121, CCDC124, CCDC126, CCDC127, CCDC13, CCDC134, CCDC137, CCDC138,
CCDC14, CCDC142, CCDC144BP, CCDC146, CCDC15, CCDC152, CCDC157, CCDC159, CCDC163, CCDC167, CCDC171, CCDC174, CCDC18, CCDC186, CCDC22, CCDC25, CCDC28A, CCDC28B, CCDC32, CCDC34, CCDC43, CCDC47, CCDC50, CCDC51, CCDC57,
CCDC59, CCDC6, CCDC61, CCDC66, CCDC69, CCDC7, CCDC71, CCDC71L, CCDC77, CCDC80, CCDC82, CCDC85B, CCDC86, CCDC87, CCDC88A, CCDC88B, CCDC88C, CCDC9, CCDC90B, CCDC92, CCDC93, CCDC97, CCL22, CCL3, CCL5,
CCNA2, CCNB1, CCNB1IP1, CCNC, CCND2, CCND3, CCNDBP1, CCNE1, CCNE2, CCNG1, CCNG2, CCNH, CCNI, CCNK, CCNL1, CCNL2, CCNT1, CCNT2, CCNYL1, CCP110, CCR1, CCR10, CCR6, CCR7, CCR9,
CCS, CCSER1, CCT2, CCT3, CCT4, CCT5, CCT6A, CCT6A2P, CCT6B, CCT7, CCT8, CCZ1, CCZ1B, CD164, CD200, CD200R1, CD22, CD27, CD274, CD2AP, CD2BP2, CD300A, CD320, CD37, CD40,
CD44, CD46, CD48, CD52, CD53, CD55, CD58, CD59, CD63, CD68, CD69, CD70, CD72, CD74, CD79A, CD79B, CD80, CD81, CD82, CD83, CD84, CD86, CDADC1, CDC123, CDC14A,
CDC20, CDC23, CDC25A, CDC25B, CDC25C, CDC26, CDC37, CDC37L1, CDC40, CDC42, CDC42EP3, CDC42SE1, CDC42SE2, CDC5L, CDC6, CDC7, CDC73, CDCA2, CDCA3, CDCA4, CDCA5, CDCA7L, CDCA8, CDH17, CDH24,
CDHR2, CDIP1, CDIPT, CDK1, CDK10, CDK11A, CDK11B, CDK12, CDK13, CDK14, CDK16, CDK17, CDK19, CDK2, CDK4, CDK5, CDK5RAP1, CDK5RAP3, CDK6, CDK7, CDK8, CDK9, CDKAL1, CDKL3, CDKL5,
CDKN1B, CDKN2A, CDKN2AIP, CDKN2B-AS1, CDKN2C, CDKN3, CDNF, CDON, CDPF1, CDS2, CDT1, CDV3, CEACAM21, CEBPG, CEBPZ, CELF1, CELSR3, CEMP1, CENATAC, CENPBD1P, CENPC, CENPE, CENPH, CENPI, CENPK,
CENPL, CENPM, CENPN, CENPO, CENPP, CENPQ, CENPS, CENPS-CORT, CENPT, CENPU, CENPW, CEP104, CEP120, CEP135, CEP162, CEP164, CEP170, CEP19, CEP192, CEP250, CEP290, CEP295, CEP350, CEP44, CEP57,
CEP57L1, CEP63, CEP76, CEP78, CEP83, CEP85, CEP85L, CEP89, CEP95, CEP97, CEPT1, CERS5, CERS6, CERT1, CES2, CETN3, CFAP119, CFAP20, CFAP210, CFAP298, CFAP36, CFAP410, CFAP418, CFAP52, CFAP57,
CFAP61, CFAP68, CFDP1, CFL1, CFL1P1, CFLAR, CFLAR-AS1, CGGBP1, CGRRF1, CHAC1, CHAC2, CHAF1A, CHAF1B, CHAMP1, CHCHD1, CHCHD10, CHCHD2, CHCHD3, CHCHD4, CHCHD5, CHCHD7, CHD1, CHD1L, CHD2, CHD3,
CHD4, CHD8, CHD9, CHEK1, CHEK2, CHERP, CHFR, CHIC2, CHKA, CHKB, CHKB-CPT1B, CHM, CHMP1A, CHMP1B, CHMP2A, CHMP2B, CHMP3, CHMP4A, CHMP5, CHORDC1, CHP1, CHPF2, CHRAC1, CHST11, CHST12,
CHSY1, CHTF8, CHTOP, CHUK, CHURC1, CHURC1-FNTB, CIAO1, CIAPIN1, CIB1, CIB2, CIDECP1, CIITA, CINP, CIPC, CIRBP, CIRBP-AS1, CISD1, CISD2, CISD3, CITED2, CKAP2, CKAP2L, CKAP5, CKLF, CKLF-CMTM1,
CKS1B, CKS2, CLASP1, CLASP2, CLASRP, CLCC1, CLCN2, CLCN3, CLCN6, CLCN7, CLDN12, CLDND1, CLDND2, CLEC16A, CLEC17A, CLEC2D, CLEC7A, CLECL1, CLHC1, CLINT1, CLK1, CLK2, CLK4, CLN3, CLN5,
CLN6, CLNS1A, CLOCK, CLP1, CLPB, CLPP, CLPTM1, CLPTM1L, CLPX, CLSPN, CLSTN1, CLTA, CLTC, CLUH, CLUHP3, CLYBL, CMAHP, CMAS, CMC1, CMC2, CMC4, CMPK1, CMSS1, CMTM6, CMTR1,
CMTR2, CNBP, CNDP2, CNEP1R1, CNIH1, CNIH2, CNIH4, CNN2, CNNM3, CNNM4, CNOT1, CNOT10, CNOT11, CNOT2, CNOT3, CNOT4, CNOT6, CNOT6L, CNOT7, CNOT8, CNP, CNPPD1, CNPY2, CNPY3, CNPY4,
CNST, CNTNAP1, CNTROB, COA1, COA4, COA5, COA6, COA7, COA8, COASY, COG1, COG2, COG3, COG4, COG5, COG6, COG8, COIL, COL19A1, COL6A4P1, COL9A2, COLGALT1, COMMD1, COMMD10, COMMD2,
COMMD3, COMMD3-BMI1, COMMD4, COMMD5, COMMD6, COMMD8, COMMD9, COMT, COMTD1, COPA, COPB1, COPB2, COPE, COPG1, COPG2, COPS2, COPS3, COPS4, COPS5, COPS6, COPS7A, COPS7B, COPS8, COPZ1, COQ10A,
COQ10B, COQ2, COQ3, COQ4, COQ5, COQ6, COQ7, COQ8A, COQ8B, COQ9, CORO1A, CORO2A, CORO7, CORO7-PAM16, COTL1, COX10, COX11, COX14, COX15, COX16, COX17, COX18, COX19, COX20, COX4I1,
COX5A, COX5B, COX6A1, COX6B1, COX6C, COX7A2, COX7A2L, COX7B, COX7C, COX8A, CPAP, CPD, CPEB2, CPEB4, CPLANE1, CPNE1, CPNE8, CPNE9, CPOX, CPPED1, CPS1, CPSF1, CPSF2, CPSF3, CPSF4,
CPSF6, CPSF7, CPT1C, CPT2, CPTP, CR2, CRACR2A, CRADD, CRAT, CRBN, CRCP, CREB1, CREB3, CREB3L2, CREB3L4, CREBBP, CREBL2, CREBRF, CREBZF, CRELD1, CRELD2, CREM, CRIPT, CRK, CRKL,
CRLF2, CRLF3, CRLS1, CROT, CRTC1, CRTC2, CRTC3, CRY2, CRYBB2P1, CRYZ, CS, CSAD, CSDE1, CSE1L, CSF1, CSGALNACT2, CSNK1A1, CSNK1D, CSNK1G1, CSNK1G2, CSNK1G3, CSNK2A1, CSPP1, CSRNP2, CST3,
CSTB, CSTF1, CSTF2T, CSTF3, CSTPP1, CTBS, CTC1, CTCF, CTDNEP1, CTDP1, CTDSP1, CTDSPL2, CTH, CTNNA1, CTNNB1, CTNNBIP1, CTNNBL1, CTNND1, CTPS1, CTR9, CTRL, CTSA, CTSB, CTSC, CTSH,
CTSO, CTSS, CTSZ, CTTNBP2NL, CTU1, CUEDC1, CUEDC2, CUL2, CUL3, CUL4A, CUL5, CUL7, CUL9, CUTA, CUTC, CWC15, CWC22, CWC25, CWC27, CWF19L1, CWF19L2, CXCR3, CXCR4, CXorf38, CXorf58,
CXXC1, CXXC4, CXXC5, CYB561A3, CYB561D1, CYB561D2, CYB5B, CYB5D1, CYB5D2, CYB5R1, CYB5R2, CYB5R4, CYB5R5, CYBA, CYBB, CYBC1, CYBRD1, CYC1, CYCS, CYP1B1, CYP20A1, CYP2R1, CYP46A1, CYP4V2, CYP51A1,
CYREN, CYSRT1, CYSTM1, CYTH2, CYTH4, CYTIP, CZIB, D2HGDH, DAAM1, DAD1, DAG1, DAGLB, DALRD3, DANCR, DAP, DAP3, DAPP1, DARS1, DARS2, DAZAP1, DAZAP2, DBF4, DBF4B, DBI, DBIL5P,
DBN1, DBNL, DBP, DBR1, DBT, DCAF10, DCAF11, DCAF12, DCAF13, DCAF15, DCAF16, DCAF17, DCAF4, DCAF6, DCAF7, DCAF8, DCAKD, DCBLD2, DCDC1, DCK, DCLRE1A, DCLRE1B, DCLRE1C, DCP1A, DCP1B,
DCP2, DCPH1, DCPS, DCTD, DCTN1, DCTN3, DCTN4, DCTN5, DCTN6, DCTPP1, DCUN1D2, DCUN1D3, DCUN1D4, DCUN1D5, DCXR, DDA1, DDAH2, DDB1, DDB2, DDHD1, DDHD2, DDI2, DDIAS, DDIT3, DDIT4,
DDN, DDOST, DDR2, DDRGK1, DDX1, DDX10, DDX11, DDX11L2, DDX17, DDX18, DDX19A, DDX19B, DDX20, DDX21, DDX23, DDX24, DDX25, DDX27, DDX28, DDX31, DDX39A, DDX39B, DDX3X, DDX41, DDX42,
DDX46, DDX47, DDX49, DDX5, DDX50, DDX51, DDX52, DDX54, DDX55, DDX56, DDX59, DDX6, DDX60, DEAF1, DECR1, DECR2, DEDD, DEF6, DEF8, DEGS1, DEK, DEMA1, DENND1C, DENND2D, DENND4A,
DENND4B, DENND5A, DENND5B, DENND6A, DENR, DEPDC1B, DEPDC4, DEPDC5, DEPP1, DERA, DERL1, DERL2, DESI1, DESI2, DET1, DFFA, DFFB, DGAT1, DGAT2, DGCR2, DGCR8, DGKA, DGKE, DGKH, DGLUCY,
DGUOK, DHCR24, DHDDS, DHFR, DHFR2, DHODH, DHPS, DHRS1, DHRS12, DHRS13, DHRS7, DHRS7B, DHTKD1, DHX15, DHX29, DHX30, DHX33, DHX34, DHX35, DHX36, DHX37, DHX38, DHX40, DHX58, DHX8,
DHX9, DIABLO, DIAPH1, DIAPH3, DICER1, DICER1-AS1, DIDO1, DIMT1, DIP2A, DIPK2A, DIS3, DIS3L2, DKC1, DLAT, DLD, DLEU1, DLEU2, DLG1, DLG2, DLG4, DLST, DMAC2, DMAC2L, DMAP1, DMTF1,
DMXL1, DNA2, DNAAF19, DNAAF2, DNAAF5, DNAH10, DNAI7, DNAJA1, DNAJA2, DNAJA3, DNAJB1, DNAJB11, DNAJB12, DNAJB14, DNAJB2, DNAJB4, DNAJB9, DNAJC1, DNAJC10, DNAJC11, DNAJC14, DNAJC15, DNAJC16, DNAJC17, DNAJC18,
DNAJC19, DNAJC2, DNAJC21, DNAJC24, DNAJC25, DNAJC25-GNG10, DNAJC27, DNAJC27-AS1, DNAJC3, DNAJC30, DNAJC4, DNAJC7, DNAJC8, DNAJC9, DNAJC9-AS1, DNAL1, DNASE1L1, DNASE2, DNLZ, DNM1L, DNM2, DNMT1, DNTTIP2, DOC2GP, DOCK10,
DOCK11, DOCK2, DOHH, DOK3, DOLK, DOLPP1, DONSON, DOP1A, DORIP1, DOT1L, DPAGT1, DPCD, DPF2, DPH3, DPH5, DPH6, DPH7, DPM1, DPM2, DPM3, DPP3, DPP8, DPP9, DPY19L3, DPY19L4,
DPY30, DPYD, DQX1, DR1, DRAM1, DRAM2, DRAP1, DRC8, DRG1, DRG2, DROSHA, DSCC1, DSE, DSN1, DSTYK, DTD2, DTL, DTWD1, DTWD2, DTX3L, DTX4, DTYMK, DUS1L, DUS2, DUS3L,
DUS4L, DUSP1, DUSP10, DUSP11, DUSP12, DUSP14, DUSP16, DUSP19, DUSP2, DUSP22, DUSP28, DUSP5, DUT, DVL2, DXO, DYM, DYNC1H1, DYNC1I2, DYNC1LI1, DYNC1LI2, DYNLL1, DYNLRB1, DYNLRB2, DYNLT1, DYRK1B,
DYRK3, DZANK1, DZIP3, E2F3, E2F4, E2F5, E2F6, E2F7, E2F8, E4F1, EAF1, EAF2, EAPP, EARS2, EBAG9, EBF1, EBI3, EBNA1BP2, EBP, ECD, ECE1, ECE2, ECH1, ECHDC1, ECHS1,
ECI1, ECSIT, EDC4, EDEM1, EDEM3, EDF1, EDRF1, EEA1, EED, EEF1A1, EEF1B2, EEF1D, EEF1E1, EEF1E1-BLOC1S5, EEF1G, EEF2, EEF2K, EEFSEC, EFCAB11, EFCAB13, EFCAB14, EFCAB7, EFEMP2, EFHC1, EFHD2,
EFL1, EFNA4, EFR3A, EFTUD2, EGFEM1P, EGLN2, EGLN3, EGOT, EGR1, EGR3, EHBP1L1, EHD1, EHD4, EHHADH, EHMT1, EID1, EID2, EID2B, EIF1, EIF1AD, EIF1AX, EIF1B, EIF2A, EIF2AK1, EIF2AK3,
EIF2B1, EIF2B2, EIF2B3, EIF2B4, EIF2B5, EIF2D, EIF2S1, EIF2S2, EIF2S3, EIF3A, EIF3B, EIF3D, EIF3E, EIF3F, EIF3G, EIF3H, EIF3I, EIF3J, EIF3K, EIF3L, EIF3M, EIF4A1, EIF4A2, EIF4A3, EIF4B,
EIF4E, EIF4E2, EIF4EBP1, EIF4EBP2, EIF4EBP3, EIF4ENIF1, EIF4G1, EIF4G2, EIF4G3, EIF4H, EIF5, EIF5A, EIF5B, EIF6, ELAC1, ELAC2, ELAVL1, ELAVL3, ELF1, ELK4, ELL, ELL3, ELMOD2, ELMOD3, ELOF1,
ELOVL1, ELOVL5, ELOVL6, ELP2, ELP3, ELP4, ELP5, ELP6, EMC1, EMC10, EMC2, EMC3, EMC4, EMC6, EMC7, EMC8, EMC9, EME1, EME2, EMG1, EML2, EML4, EMP3, EMSY, ENC1,
ENDOD1, ENDOG, ENDOV, ENKUR, ENO1, ENO1-AS1, ENO3, ENOPH1, ENOX2, ENSA, EOLA1, EOLA2, EPCIP-AS1, ERG28, ESS2, FAAP100, FAAP24, FAM174C, FERRY3, FIRRM, FMC1, FSAF1, GATD3, GET3, GOLM2,
GON7, GPAT4, GPR15LG, HAPSTR1, HDIP1, HIKESHI, HROB, IFT38, ILRUN, INTS11, INTS13, INTS15, INTS6L, KICS2, KNL1, KYAT1, KYAT3, LIAT1, LINC02909, LTAP1, MACIR, MAIP1, MAPDA, MCUB, METTL26,
MIA2, MICOS13, MIDEAS, MIR4453HG, MIX23, MRNIP, MTNAP1, MTRES1, MTRFR, MYG1, NAXD, NAXE, NCBP3, NDUFAF8, NKAPD1, NOCT, NOPCHAP1, ODAD1, ODAD3, ODR4, PALM2AKAP2, PCOTH, PEX39, PHAF1, PIERCE1,
PJVK, POLR1G, PRMT2IP, QTGAL, RAB5IF, RBIS, REX1BD, RHEX, RIMOC1, RIOX1, RLIG1, RMC1, RMP64, RNF32-DT, RPP38-DT, RTL10, RTRAF, RUSF1, SAMTOR, SELENOH, SGF29, SHFL, SHLD1, SLC49A4, SLF1,
SLIRP-OT1, SMIM29, SNHG32, SPMIP4, SPOUT1, STMP1, SVBP, TASL, TEDC1, TEPSIN, TIMM29, TMEM250, TMEM267, TOP6BL, TRAPPC14, TRIR, TRMO, TSLIG2, TSPOAP1, TWNK, UQCC6, UTP25, UTP4, VMA22, VPS26C,
VPS35L, VPS50, WASHC3, WDCP, XTBD1, YJU2, YJU2B, YWHAH-AS1, ZNG1C, ZNG1E
